Gene set: PMC3568013-1471-2105-13-128-S4.xls-NME2-HGNC NME2
Species: Homo sapiens
Database: Enrichr library Rummagene transcription factors
Study: PMC3568013
Set type: gene sets mined from supplementary tables of open-access papers
Resource: https://rummagene.com/

Genes (215):
A1CF, ABCB7, ABCE1, ACAT2, ACLY, ACP1, ADAMTS6, ADSS2, AK2, ALB, ALPK1, ANP32B, ANP32E, ARHGAP21, ARHGDIA, ATIC, ATP5PB, ATP6V1G2, BANF1, BAZ2A, BSG, BSPRY, C1QBP, CACYBP, CAPN5,
CASP7, CBR1, CCT3, CD207, CD46, CDKN2A, CDKN2B, CPVL, CRNN, CSTB, CUL3, CUL5, DDOST, DDX39A, DIDO1, DIS3, DNMT1, DYNC1H1, EFR3B, EIF2S3, EIF2S3B, EIF3H, EIF3M, EIF5A, EIF5A2,
EIF5AL1, EML5, EPPK1, ETV3, EVI5L, FAM3C, FH, FILIP1, FKBP3, G3BP1, GART, GDI2, GLRX3, GMPS, GNAT1, GORAB, GPD1L, GPR35, GRIA4, GSTP1, GXYLT1, HAT1, HAUS8, HSPA1L, HSPA8,
HSPA9, HTR1B, HYOU1, IGSF1, IPO11, IPO9, ISYNA1, JMY, KIF5B, KMT2E, KRT17, KRT9, LDHAL6A, LDHAL6B, LDHB, LFNG, LSM2, LYZ, MADD, ME1, MED23, MEP1A, MKI67, MKLN1, MRPL14,
MRPL19, MRPL2, MTFMT, NACC1, NAP1L1, NARS1, NF1, NME1, NME1-NME2, NME2, NME2P1, NOSTRIN, OSBPL1A, OTUD1, PAFAH1B2, PCBP1, PCMT1, PDE8B, PDIA6, PFN1, PGD, PGM2, PGRMC1, PHB1, PIN4,
PKHD1, PKN3, POLR1B, POLR2H, PPA1, PPP1CA, PPP1CC, PPP1R11, PPP1R7, PPP1R8, PPP2R1A, PSAT1, PSMA2, PSMA7, PSMB4, PSMC2, PSMD12, PSMD14, PSME3, PTPN5, PTPRC, PTPRQ, RAB14, RAD23A, RALGDS,
RAN, RANBP6, RBBP7, RBM39, RBPJL, RPA1, RPL10L, RPL23, RPL3, RPL30, RPL37A, RPL37AP8, RPL38, RPL7, RPL8, RPLP2, RPN2, RPS16, RPS19, RPS23, RTN2, RTN4, RUVBL2, SEC22B, SET,
SETD2, SETSIP, SF3A1, SF3B6, SIM2, SIVA1, SLC25A5, SLC6A17, SMAD4, SON, SSB, SSBP1, ST13, ST13P4, ST13P5, STIP1, STRAP, TEX15, TFAM, TIMM44, TMED6, TPD52L3, TRIM21, TRIM28, TRPC4,
TXN, UBA1, UBC, UBE2K, UBE2N, UBE2NL, UBR4, UCHL1, UEVLD, USH1G, XRCC6, YARS1, YWHAB, YWHAQ, ZSWIM1
